Organism: Homo sapiens
Source: MSigDB 2026.2.Hs, GO biological process

Members (18):
- ACAA2 (acetyl-CoA acyltransferase 2)
- ARHGAP11B (Rho GTPase activating protein 11B)
- BAK1 (BCL2 antagonist/killer 1)
- BCL2L1 (BCL2 like 1)
- BNIP3 (BCL2 interacting protein 3)
- BOK (BCL2 family apoptosis regulator BOK)
- CLDND1 (claudin domain containing 1)
- FZD9 (frizzled class receptor 9)
- HEG1 (heart development protein with EGF like domains 1)
- HSPA1A (heat shock protein family A (Hsp70) member 1A)
- MIR146A (microRNA 146a)
- MIR17 (microRNA 17)
- MPV17L (MPV17 mitochondrial inner membrane protein like)
- NOL3 (nucleolar protein 3)
- RASIP1 (Ras interacting protein 1)
- SLC25A5 (solute carrier family 25 member 5)
- SLC35F6 (solute carrier family 35 member F6)
- TMEM14A (transmembrane protein 14A)

Gene list: GOBP_NEGATIVE_REGULATION_OF_MEMBRANE_PERMEABILITY
negative regulation of membrane permeability
Exact source: GO:1905709
